# Mre11 complex

Organism: Drosophila melanogaster
Source: Gene Ontology annotations
Aspect: cellular component
Evidence codes: IBA biological aspect of ancestor; IDA direct assay; IEA electronic annotation; IPI physical interaction; TAS traceable author statement

Trimeric protein complex that possesses endonuclease activity; involved in meiotic recombination, DNA repair and checkpoint signaling. In Saccharomyces cerevisiae, the complex comprises Mre11p, Rad50p, and Xrs2p; complexes identified in other species generally contain proteins orthologous to the Saccharomyces cerevisiae proteins.

Genes annotated directly (3):
- mre11 (meiotic recombination 11): part of, IDA PMID:19520832; IPI PMID:19520832; IEA; IBA
- nbs (nbs): part of, IDA PMID:19520832; IPI PMID:19520832; IEA; IBA
- rad50 (rad50): part of, TAS PMID:15296753; IDA PMID:19520832; IPI PMID:19520832; IEA; 1 more

Identifier: GO:0030870
Synonyms: MRN complex; MRX complex; Rad50 complex; RAD50-MRE11-NBN complex; Rad50-Rad32-Nbs1 complex; RMX complex
Parent terms: is a nuclear protein-containing complex
